Gene list: Cortical granule
Species: Homo sapiens
Database: Enrichr library Jensen COMPARTMENTS
Set type: proteins located in a subcellular compartment
Resource: http://compartments.jensenlab.org/

Genes (112):
- MYL12A (myosin light chain 12A)
- ATP5F1A (ATP synthase F1 subunit alpha)
- XPO4 (exportin 4)
- CAMK4 (calcium/calmodulin dependent protein kinase IV)
- ARPC2 (actin related protein 2/3 complex subunit 2)
- AKAP8 (A-kinase anchoring protein 8)
- TNFAIP6 (TNF alpha induced protein 6)
- XK (X-linked Kx blood group antigen, Kell and VPS13A binding protein)
- FBXO43 (F-box protein 43)
- GOLGA2 (golgin A2)
- FURIN (furin, paired basic amino acid cleaving enzyme)
- ZFYVE26 (zinc finger FYVE-type containing 26)
- ITLN2 (intelectin 2)
- CCNB2 (cyclin B2)
- CDC42 (cell division cycle 42)
- RPH3A (rabphilin 3A)
- SPACA3 (sperm acrosome associated 3)
- 18S
- FIGLA (folliculogenesis specific bHLH transcription factor)
- SLC9A1 (solute carrier family 9 member A1)
- PPP3R1 (protein phosphatase 3 regulatory subunit B, alpha)
- TAF1 (TATA-box binding protein associated factor 1)
- DNMBP (dynamin binding protein)
- ARPC3 (actin related protein 2/3 complex subunit 3)
- ASTL (astacin like metalloendopeptidase)
- SPAG1 (sperm associated antigen 1)
- ZP3 (zona pellucida glycoprotein 3)
- CALM2 (calmodulin 2)
- ALB (albumin)
- GTPBP4 (GTP binding protein 4)
- ITPR3 (inositol 1,4,5-trisphosphate receptor type 3)
- PRSS1 (serine protease 1)
- MPPH
- CPB1 (carboxypeptidase B1)
- H1-0 (H1.0 linker histone)
- ACVR2A (activin A receptor type 2A)
- ADAM2 (ADAM metallopeptidase domain 2)
- RAB3C (RAB3C, member RAS oncogene family)
- SLC9A4 (solute carrier family 9 member A4)
- ARF3 (ARF GTPase 3)
- CALR (calreticulin)
- KLK11 (kallikrein related peptidase 11)
- GOT1 (glutamic-oxaloacetic transaminase 1)
- MOS (MOS proto-oncogene, serine/threonine kinase)
- COL11A1 (collagen type XI alpha 1 chain)
- SRI (sorcin)
- RHOA (ras homolog family member A)
- BMP15 (bone morphogenetic protein 15)
- SYT1 (synaptotagmin 1)
- VAPA (VAMP associated protein A)
- MYLK2 (myosin light chain kinase 2)
- CCNB1 (cyclin B1)
- SLC9A3 (solute carrier family 9 member A3)
- GSTA2 (glutathione S-transferase alpha 2)
- AKR1B10 (aldo-keto reductase family 1 member B10)
- FMNL1 (formin like 1)
- MID1IP1 (MID1 interacting protein 1)
- FES (FES proto-oncogene, tyrosine kinase)
- PVR (PVR cell adhesion molecule)
- GDF9 (growth differentiation factor 9)
- TREX1 (three prime repair exonuclease 1)
- ATP5F1B (ATP synthase F1 subunit beta)
- RAB27A (RAB27A, member RAS oncogene family)
- ABL2 (ABL proto-oncogene 2, non-receptor tyrosine kinase)
- RAB35 (RAB35, member RAS oncogene family)
- PRDM10 (PR/SET domain 10)
- IGF1 (insulin like growth factor 1)
- UCHL3 (ubiquitin C-terminal hydrolase L3)
- MEX3D (mex-3 RNA binding family member D)
- RAB3A (RAB3A, member RAS oncogene family)
- ITLN1 (intelectin 1)
- COL27A1 (collagen type XXVII alpha 1 chain)
- HNRNPL (heterogeneous nuclear ribonucleoprotein L)
- PLVAP (plasmalemma vesicle associated protein)
- ZP1 (zona pellucida glycoprotein 1)
- LRP5 (LDL receptor related protein 5)
- YES1 (YES proto-oncogene 1, Src family tyrosine kinase)
- MYO5B (myosin VB)
- UCHL1 (ubiquitin C-terminal hydrolase L1)
- RAP2B (RAP2B, member of RAS oncogene family)
- UAP1 (UDP-N-acetylglucosamine pyrophosphorylase 1)
- BMP1 (bone morphogenetic protein 1)
- OVGP1 (oviductal glycoprotein 1)
- ING3 (inhibitor of growth family member 3)
- ZP2 (zona pellucida glycoprotein 2)
- CDK1 (cyclin dependent kinase 1)
- FETUB (fetuin B)
- GAS6 (growth arrest specific 6)
- LHCGR (luteinizing hormone/choriogonadotropin receptor)
- NPM2 (nucleophosmin/nucleoplasmin 2)
- WBP2NL (WBP2 N-terminal like)
- PLCZ1 (phospholipase C zeta 1)
- NAPG (NSF attachment protein gamma)
- JMY (junction mediating and regulatory protein, p53 cofactor)
- SOD1 (superoxide dismutase 1)
- CALM3 (calmodulin 3)
- PRSS58 (serine protease 58)
- ESPL1 (extra spindle pole bodies like 1, separase)
- RAB3B (RAB3B, member RAS oncogene family)
- SNTB2 (syntrophin beta 2)
- INS (insulin)
- EQTN (equatorin)
- CALM1 (calmodulin 1)
- NT5M (5',3'-nucleotidase, mitochondrial)
- ZP4 (zona pellucida glycoprotein 4)
- AGFG1 (ArfGAP with FG repeats 1)
- WNT4 (Wnt family member 4)
- CBARP (CACN subunit beta associated regulatory protein)
- GPX2 (glutathione peroxidase 2)
- CTSZ (cathepsin Z)
- MVP (major vault protein)
- SMR3B (submaxillary gland androgen regulated protein 3B)
